Relations of Homo sapiens GPR42 in curated interaction databases, through Pathway Commons

GPR42 interacts with ADIPOQ (IntAct/BioGRID) [PMID 32296183]; ALOX5AP (IntAct/BioGRID) [PMID 32296183]; ANKRD46 (IntAct/BioGRID) [PMID 32296183]; APOD (IntAct/BioGRID) [PMID 32296183]; ATP13A1 (IntAct/BioGRID) [PMID 32296183]; ATP4B (IntAct/BioGRID) [PMID 32296183]; ATP6V0B (IntAct/BioGRID) [PMID 32296183]; ATP6V0C (IntAct/BioGRID) [PMID 32296183]; BNIP3 (IntAct/BioGRID) [PMID 32296183]; BTN2A2 (IntAct/BioGRID) [PMID 32296183]; C1GALT1 (BioGRID) [PMID 32296183]; CCDC167 (IntAct/BioGRID) [PMID 32296183]; CCL4L1 (IntAct/BioGRID) [PMID 32296183]; CCL4L2 (IntAct/BioGRID) [PMID 32296183]; CD300C (IntAct/BioGRID) [PMID 32296183]; CD79A (IntAct/BioGRID) [PMID 32296183]; CLCA4 (BioGRID) [PMID 32296183]; CLEC2D (IntAct/BioGRID) [PMID 32296183]; COMT (IntAct/BioGRID) [PMID 32296183]; CTXN3 (IntAct/BioGRID) [PMID 32296183]; CXCL16 (BioGRID) [PMID 32296183]; CXCL9 (IntAct/BioGRID) [PMID 32296183]; DRAM1 (IntAct/BioGRID) [PMID 32296183]; EFNA5 (IntAct/BioGRID) [PMID 32296183]; EMP1 (IntAct/BioGRID) [PMID 32296183].
GPR42 interacts with ERMP1 (IntAct/BioGRID) [PMID 32296183]; FAM3C (IntAct/BioGRID) [PMID 32296183]; FXYD3 (IntAct/BioGRID) [PMID 32296183]; FXYD6 (IntAct/BioGRID) [PMID 32296183]; GJB2 (IntAct/BioGRID) [PMID 32296183]; GOSR2 (IntAct/BioGRID) [PMID 32296183]; GPR37L1 (IntAct/BioGRID) [PMID 32296183]; GYPC (IntAct/BioGRID) [PMID 32296183]; IER3IP1 (IntAct/BioGRID) [PMID 32296183]; IGFBP5 (IntAct/BioGRID) [PMID 32296183]; IL1RL1 (IntAct/BioGRID) [PMID 32296183]; ITGAM (IntAct/BioGRID) [PMID 32296183]; JPH1 (IntAct/BioGRID) [PMID 32296183]; KCNA1 (IntAct/BioGRID) [PMID 32296183]; KLRG1 (IntAct/BioGRID) [PMID 32296183]; LAT (IntAct/BioGRID) [PMID 32296183]; LEPROTL1 (IntAct/BioGRID) [PMID 32296183]; LHFPL5 (IntAct/BioGRID) [PMID 32296183]; LNPEP (IntAct/BioGRID) [PMID 32296183]; LTC4S (IntAct/BioGRID) [PMID 32296183]; MFSD5 (IntAct/BioGRID) [PMID 32296183]; MFSD6 (IntAct/BioGRID) [PMID 32296183]; MGAM (IntAct/BioGRID) [PMID 32296183]; MS4A1 (IntAct/BioGRID) [PMID 32296183]; NDUFB11 (IntAct/BioGRID) [PMID 32296183].
GPR42 interacts with NINJ2 (IntAct/BioGRID) [PMID 32296183]; NRM (IntAct/BioGRID) [PMID 32296183]; NSG1 (IntAct/BioGRID) [PMID 32296183]; PAEP (IntAct/BioGRID) [PMID 32296183]; PLP1 (IntAct/BioGRID) [PMID 32296183]; PLPP1 (IntAct/BioGRID) [PMID 32296183]; PMP22 (IntAct/BioGRID) [PMID 32296183]; PNLIPRP1 (IntAct/BioGRID) [PMID 32296183]; RPRM (IntAct/BioGRID) [PMID 32296183]; RTP2 (IntAct/BioGRID) [PMID 32296183]; RUSF1 (IntAct/BioGRID) [PMID 32296183]; SCD (IntAct/BioGRID) [PMID 32296183]; SERINC1 (IntAct/BioGRID) [PMID 32296183]; SERP2 (IntAct/BioGRID) [PMID 32296183]; SERTM1 (IntAct/BioGRID) [PMID 32296183]; SLC30A2 (IntAct/BioGRID) [PMID 32296183]; SLC30A3 (IntAct/BioGRID) [PMID 32296183]; SLC30A8 (IntAct/BioGRID) [PMID 32296183]; SLC35E4 (IntAct/BioGRID) [PMID 32296183]; SLC38A1 (IntAct/BioGRID) [PMID 32296183]; SLC38A7 (IntAct/BioGRID) [PMID 32296183]; SLC39A2 (IntAct/BioGRID) [PMID 32296183]; SLC41A1 (IntAct/BioGRID) [PMID 32296183]; SLC41A2 (IntAct/BioGRID) [PMID 32296183]; SMCO4 (IntAct/BioGRID) [PMID 32296183].
GPR42 interacts with SMIM3 (IntAct/BioGRID) [PMID 32296183]; STATH (IntAct/BioGRID) [PMID 32296183]; STRIT1 (IntAct) [PMID 32296183]; STX8 (IntAct/BioGRID) [PMID 32296183]; SYNDIG1 (IntAct/BioGRID) [PMID 32296183]; SYNGR1 (IntAct/BioGRID) [PMID 32296183]; TEX264 (IntAct/BioGRID) [PMID 32296183]; TF (IntAct/BioGRID) [PMID 32296183]; TM4SF4 (IntAct/BioGRID) [PMID 32296183]; TMBIM6 (IntAct/BioGRID) [PMID 32296183]; TMEM140 (IntAct/BioGRID) [PMID 32296183]; TMEM147 (IntAct/BioGRID) [PMID 32296183]; TMEM182 (IntAct/BioGRID) [PMID 32296183]; TMEM19 (IntAct/BioGRID) [PMID 32296183]; TMEM237 (IntAct/BioGRID) [PMID 32296183]; TMEM239 (IntAct/BioGRID) [PMID 32296183]; TMEM242 (IntAct/BioGRID) [PMID 32296183]; TMEM262 (IntAct/BioGRID) [PMID 32296183]; TMEM30B (IntAct/BioGRID) [PMID 32296183]; TMEM60 (IntAct/BioGRID) [PMID 32296183]; TMEM65 (IntAct/BioGRID) [PMID 32296183]; TRARG1 (BioGRID) [PMID 32296183]; TREX1 (IntAct/BioGRID) [PMID 32296183]; TSPO2 (IntAct/BioGRID) [PMID 32296183]; YIF1A (IntAct/BioGRID) [PMID 32296183].
GPR42 interacts with YIPF1 (IntAct/BioGRID) [PMID 32296183]; YIPF2 (IntAct/BioGRID) [PMID 32296183]; YIPF4 (IntAct/BioGRID) [PMID 32296183]; YIPF6 (IntAct/BioGRID) [PMID 32296183]; ZFPL1 (IntAct/BioGRID) [PMID 32296183].